Gene list: extraembryonic cell
Species: Danio rerio
Database: FishEnrichr library Anatomy GeneRIF Predicted zscore
Set type: genes predicted for the term from their co-expression with genes already linked to it

Genes (56):
her5 sox11b has2 vangl2 her11 irf6 irx7 bmp2b mtrex sox3 smarca4a fbl gsc vgll4l lnx2b tdgf1 cdh1 rac1a snw1 ccnd1 gna13b chd7 znf574 hdac1 nanog
med24 sall4 foxi1 brd2a grhl3 anln apela ctcf akap12b gdf3 foxa3 stm vox cyp11a1.1 tjp3 dvl2 mxtx2 ddx39ab wnt8a uhrf1 atp2b1a vrtn mych fzd7b desi2
noto epb41l5 klf17 tbx16 snai1a pou5f3
